# CCDC169-SOHLH2 (CCDC169-SOHLH2 readthrough)

Organism: Homo sapiens
Source: ChEA3 tissue library, heart
Content: genes co-expressed with the factor in samples of this tissue

Co-expressed genes (299):
CRHR1, C16orf96, PRR36, TMEM121B, STRCP1, GFY, SYNGR3, ESPNP, KCNN1, RIMS3, JPH3, VWDE, TDRP, OVGP1, CGB7, ZMYM3, KCNC3, GOLGA6A, SHD, COL22A1, KCNIP4, MNMIP1, GDF1, UNC79, RPL7P61,
REM2, TARDBPP2, ATP2B3, SOHLH2, ARHGAP45, CERS1, NPFFR2, USH1G, SULT4A1, KISS1R, SORCS3, PRR5-ARHGAP8, DCST2, AHCYL2, HK2, PHF21B, ADCY8, COL2A1, CNNM1, PAQR6, TAFA4, STK26, NLGN3, OTOGL, GGA2,
NIPSNAP1, LL0XNC01-131B10.2, SRCIN1, ATP5F1AP8, RNF44, PRKCG, HS6ST2, NTF4, REEP6, CTD-2213F21.1, GAPDHP25, RP11-516A11.1, COL11A2, HAPLN4, EMC10, ANP32AP1, ASPNAT, TGIF2, ARHGAP42, TRIM24, HTR1B, ARHGEF4, VANGL2, RIMBP2, GYG2,
ATP4A, ZDHHC23, RP11-118H4.1, ERC2, KLHL14, RALYL, EPHA8, PIPOX, LGI2, STX16-NPEPL1, BNIP3P1, EFNA3, RP11-324J13.1, CELSR3, GAPDHP21, LHFPL1, BIK, HPSE2, STX1B, RCOR2, ATP1B2, BEX2, GAPDHP1, RP11-554D14.4, RBFOX2,
PNMA8A, HESX1, YBX2, DKKL1, BTAF1, EEF1A1P24, SMS, PCDHA8, PPFIA4, PCDHAC1, PAICS, PCSK4, RP11-554D14.2, OR2H2, ZMAT4, SGPP2, PDK3, ZFP36L1, RP11-76H14.2, KCNQ5, ATP6V1G2, WDR45BP1, PLPPR3, RP11-697E2.12, WDR86,
ANKRD24, NYAP1, DDX50P2, PDK1, OPRL1, PGAM1P4, BAZ2A, SALL2, DUSP8P1, SLC8A2, TNFRSF19, RPL31P49, CELF5, RP11-353H3.1, PTPRD, NKPD1, ODAM, GAPDHP38, MYCN, DNAI1, GPC2, GAPDH, RHOBTB3, RAB38, CTB-60B18.22,
RPL4P2, ZBBX, CMTM4, COX6CP16, DHRS13, FUT5, NPM1P6, RXRG, OGDHL, RPL10AP2, ATP5F1EP2, KIAA0319, DLG3, ALOX12B, GPX5, CDH3, GAPDHP60, SHROOM2, DENND1C, C20orf96, EEF1A1P6, MSI1, ERBB3, PRMT8, CILP2,
SDK2, KDM2B, NUP210, ATP1A1, KNDC1, PCDHA11, IL17REL, PGK1P2, PSAPL1, INTS6L, TOMM34, TIMM8BP2, HS3ST5, CTD-2033A16.2, CACHD1, NKX2-6, GIPR, NAP1L1P1, SLC35F3, AOC2, SBK1, ENO2, CFAP96, EEF1A1P7, SV2A,
RP11-296O14.1, HNRNPCP4, PGK1, CNPY1, RP1-128O3.6, PARS2, LDHAP5, GUCY2D, UBE2L6, SINHCAF, LPCAT4, PNMA3, UNG, LDHAP3, CASP9, IGF2BP2, EFNA4, AC024937.6, TUBB4A, PTH1R, PBX4, PHF6, VPREB3, TMEFF1, BMP2,
EEF1A1P1, IGSF3, RP11-159H3.1, RPL5P26, RP11-383G10.3, RP11-524O24.2, PLAGL2, CA7, RP11-259P15.1, SMIM45, RP11-254G11.1, MEX3A, RP3-403A15.1, FBN2, TLE6, NPM3, TCF3, NINL, RND2, MAST1, PCDHAC2, EEF1A1P12, TMEM74B, ENO1, COL4A5,
CACNG6, NOLC1, RP11-796G6.1, FIGN, ZC4H2, AC026954.6, HIC2, SPMIP5, NKAIN1, EIF4BP7, RP11-153M3.1, WSB1, TOMM20, PGAM4, ZCCHC12, RNF224, NONO, CDC42BPG, DGKI, EIF4H, BRSK1, HSP90AB1, ALDH7A1, SLC2A3, AUTS2,
DNAJC6, PDCD2L, ARHGEF16, SH3GL3, TENM4, RPSAP44, TMEM31, BMP7, CTTNBP2, MEGF10, RPL9P28, EFL1, SHISA7, STRC, ACVR1B, LPAR2, SSC4D, LMTK3, MATK, RGS14, MIR1915HG, FDX1P1, SNCB, KDM1A
